Gene list: wdr36
Organism: Homo sapiens
Source: Harmonizome dataset GeneRIF Biological Term Annotations
Set type: biological term
Association: gene-biological term associations from literature-supported statements describing functions of genes
Measurement: association by literature curation
WD repeat domain 36. This gene encodes a member of the WD repeat protein family. WD repeats are minimally conserved regions of approximately 40 amino acids typically bracketed by gly-his and trp-asp (GH-WD), which may facilitate formation of heterotrimeric or multiprotein complexes. Members of this family are involved in a variety of cellular processes, including cell cycle progression, signal transduction, apoptosis, and gene regulation. Mutations in this gene have been associated with adult-onset primary open-angle glaucoma (POAG). [provided by RefSeq, Jul 2008] (NCBI Entrez Gene Database, 134430)

Genes (9):
- CYP1B1 (cytochrome P450 family 1 subfamily B member 1)
- GNAQ (G protein subunit alpha q)
- IL33 (interleukin 33)
- MYB (MYB proto-oncogene, transcription factor)
- MYOC (myocilin)
- OPTN (optineurin)
- PLCB2 (phospholipase C beta 2)
- TP53 (tumor protein p53)
- WDR36 (WD repeat domain 36)
